Pathway: FMO oxidises nucleophiles
Species: Rattus norvegicus
Database: Reactome, Enrichment Map gene sets
Identifier: R-RNO-217271.1
Note: members projected from human orthologs

Genes (3):
- Fmo2 (flavin containing dimethylaniline monoxygenase 2)
- Fmo3 (flavin containing dimethylaniline monoxygenase 3)
- Fmo1 (flavin containing dimethylaniline monoxygenase 1)
